Transcription factor: TCF7L1 (transcription factor 7 like 1)
Species: Homo sapiens
Database: ChEA3 tissue library, skin
Content: genes co-expressed with the factor in samples of this tissue

Co-expressed genes (300):
RBPMS2, IGLON5, PRR36, GAL3ST3, PLPPR3, COL26A1, ALPL, HES3, TMEFF1, LINGO1, RP11-392E22.3, LY6L, CENPVL3, PRKCG, GRIK5, GPC4, JPH4, CLDN6, ZSCAN10, CYP2S1, CACNG7, PABPC1L2B, BHLHA9, SYT3, LRRK1,
CCDC92B, HTR1A, ATP1A3, C19orf84, CENPVL1, RP11-141O19.1, CHST13, HRH3, ATP1A2, LRRN1, SMPDL3B, ECEL1P1, IGFBP2, LARGE2, PALM3, GALNT17, TMEM82, PDZD4, FAM163B, SLC7A3, RCOR2, CACNG5, NLGN3, FIGNL2, CNMD,
ZIC2, SYT6, C13orf42, LRFN2, SYNDIG1L, FEZF1, MAGEL2, VRTN, PODXL, YBX2, RP11-372E1.7, FGFR4, GRAMD1A, NKAIN1, CACNA2D2, GPC2, GH2, IGSF1, LPCAT1, HAPLN4, PHC1, FIMP1, ZDHHC22, CAMKV, CHST4,
RP1-302G2.5, TMEM278, KCNQ2, ZIC3, UCMA, GRM4, LHFPL4, EPHA8, KIF1A, JPH3, HCN4, PHF21B, FGFBP3, CHST8, PDYN, PHC1P1, PROM1, ITLN2, ENTREP2, FZD7, MMP25, SLC29A1, GABRB3, AC243734.1, MMP15,
MSX2P1, KIRREL2, ADCYAP1R1, NLGN4X, FAM131B, FRAS1, UTF1, SLC2A3, SLC16A1, IFNL4P1, OTX2, AMBP, CUZD1, B3GNT7, RNF44, RP11-284L19.1, ZDHHC19, ADCY5, UNC13A, SCAMP5, EPHA1, CD200, PIPOX, MFGE8, ADD2,
EIF4E1B, TERF1, SCN4A, PTPN5, CBX2, SNRPN, DPEP3, FAM171A2, MEX3A, CA11, ARID3B, FGFR1, TCF3, HHLA1, UGT3A2, KLHDC7A, EFNA2, DBN1, SMO, NNAT, NXPH2, CLDN19, CNTNAP2, C16orf96, NRXN2,
SALL2, WFIKKN1, TAFA4, NMRK2, PRSS46P, NIPSNAP1, PLEKHG4B, ERBB2, PRSS50, ADGRL1, NECTIN2, TMEM132B, CCDC177, GLDC, GET1P1, PELP1, ADAMTS7, UNC5D, PROKR1, BTBD17, B3GALT5, CRABP1, ROR1, ERVMER34-1, CGN,
KDR, CLDN3, CELSR3, KCNH2, LAPTM4B, TEAD2, GDF3, ANKRD24, MFSD6L, SYT2, FAM222B, BCL9, KIF5C, TACR3, RND2, AASS, SYNGAP1, PROKR2, LRRC37A12P, N4BP3, SFRP1, RIMS4, ZIC5, SEZ6L2, GDF1,
SCG3, SBK1, ZBTB12, ANOS1, ITM2C, G6PC3, CCNJL, SYT4, KIF26A, CRIPTO, TMEM121B, ADRA2B, LL0XNC01-16G2.1, B4GALNT4, SLC8A2, NASP, DISP3, GPRC5B, RP11-547M24.1, USP44, PDE9A, UGP2, FAM236A, TUNAR, FSD1,
SEPHS1, SV2A, GRIN2D, PCDHB2, KCNK12, ZFP42, GABRA5, CYP26A1, APELA, VAT1L, TCEAL5, MYCLP1, CENPV, CRMP1, MYCN, SCGB3A2, SHD, GPR19, IGFBPL1, NUP210, MAD2L2, NXPH1, MCRIP2P1, TESMIN, MAPK8IP1,
LRRC3B, SLC16A9, IGDCC3, GAL3ST1, IGSF21, LRIG1, GALP, CDK18, RP11-240B13.2, PRSS44P, CALB1, FBN3, ASTN1, SSBP3, SCN5A, NELFA, KCNK5, PCDHA12, HMX2, MAP1S, VASH2, CILP2, HAPLN3, HTR7, ADAMTS19,
RBM38, KLRG2, RBPMS, RP11-434H6.2, PRDM14, GFOD3P, GPR20, LARP7, PDPN, EHMT2, ZNF423, ZFHX2, SYT1, PODXL2, ADAMTS8, IGF2BP3, GRID2, FXYD6, LOC102724560, DBNDD1, RHBDL3, FREM2, ZMYM3, NINL, DAZL
